MP_DISORGANIZED_BARREL_CORTEX
Mus musculus, MSigDB 2026.2.Mm, Mammalian Phenotype Ontology

derangement of the pattern of the discrete functional units of the somatosensory cortex that processes tactile information derived from the vibrissae

Exact source: MP:0000861

Members (7):
Gap43 Pantr2 Plxna4 Rims1 Bhlhe22 Adcy1 Grin2b
